Organism: Rattus norvegicus
Source: Rat Genome Database disease ontology annotations
Evidence codes: ISO sequence orthology

Genes annotated directly (28):
- Akr1c1 (aldo-keto reductase family 1, member C1): ISO from CTD PMID:25304492
- Akr1c2 (aldo-keto reductase family 1, member C2): ISO from CTD PMID:25304492
- Akr1c3 (aldo-keto reductase family 1, member C3): ISO from CTD PMID:25304492
- Amh (anti-Mullerian hormone): susceptibility, ISO PMID:1483695
- Ar (androgen receptor): ISO from ClinVar PMID:10359561
- Arx (aristaless related homeobox): ISO from ClinVar PMID:25741868
- C2cd3 (C2 domain containing 3 centriole elongation regulator): ISO from ClinVar PMID:25741868
- Cbx2 (chromobox 2): ISO from ClinVar; ISO PMID:9641679
- Cyp11b2 (cytochrome P450, family 11, subfamily b, polypeptide 2): ISO from ClinVar PMID:24033266
- Cyp17a1 (cytochrome P450, family 17, subfamily a, polypeptide 1): ISO from ClinVar PMID:25741868
- Cyp21a1 (cytochrome P450, family 21, subfamily a, polypeptide 1): ISO from ClinVar PMID:20080860
- Dhx37 (DEAH-box helicase 37): ISO from ClinVar PMID:25741868
- Ep300 (EP300 lysine acetyltransferase): ISO from ClinVar PMID:25741868
- Flna (filamin A): ISO from ClinVar PMID:25741868
- Frem2 (FRAS1 related extracellular matrix 2): ISO from ClinVar PMID:18203166
- Hesx1 (HESX homeobox 1): ISO from ClinVar PMID:19093031
- Hsd17b3 (hydroxysteroid (17-beta) dehydrogenase 3): ISO from CTD PMID:17071532; ISO PMID:8075637
- Kif1a (kinesin family member 1A): ISO from ClinVar PMID:25741868
- Lhcgr (luteinizing hormone/choriogonadotropin receptor): ISO from CTD PMID:22615892
- Magel2 (MAGE family member L2): ISO from ClinVar PMID:24076603
- Myrf (myelin regulatory factor): ISO from ClinVar PMID:25741868
- Nfix (nuclear factor I X): ISO from ClinVar PMID:25741868
- Nr5a1 (nuclear receptor subfamily 5, group A, member 1): ISO from ClinVar PMID:25741868
- Ogt (O-linked N-acetylglucosamine (GlcNAc) transferase): ISO from ClinVar PMID:25741868
- Por (cytochrome p450 oxidoreductase): ISO from ClinVar PMID:25741868
- Srd5a2 (steroid 5 alpha-reductase 2): ISO from ClinVar PMID:10718838
- Tbce (tubulin folding cofactor E): ISO from ClinVar PMID:16199547
- Wt1 (WT1 transcription factor): ISO from ClinVar PMID:25145932

Genes annotated directly: ISO from ClinVar (17):
Cacna1a, Ccdc141, Dhh, Fgfr2, Foxp1, Ghrhr, Gprc6a, Kiss1, Kmt5b, Map3k1, Plxna3, Prok2, Prop1, Rxfp2, Sox4, Spry4, Wwox

Further genes annotated to more specific terms (294):
Abcc8, Actb, Actg1, Adamts16, Adamts16<em1Bj>, Adnp, Aff3, Alx4, Amhr2, Anapc10, Ankrd11, Anxa5, Apc, Arcn1, Arid1b, Armc9, Atp1a3, Atrx, Avpr1a, Avpr2, Bbip1, Bcl2l1, Bicd2, Bmp15, Bmpr2,
Bnc1, Brat1, Brd4, Brf1, Btd, Cacna1d, Camk2b, Casp3, Cat, Cbl, Cdan1, Cdc45, Cdk13, Cftr, Chd4, Chd7, Chrm3, Chrng, Cic, Clpp, Cltc, Col11a1, Col2a1, Col4a4, Col5a1,
Colec11, Crebbp, Ctu2, Cul4b, Cyb5a, Cyp11a1, Cyp11b1, Cyp19a1, Dap3, Dcc, Dhcr7, Dmrt1, Dmrt2, Dnmt3a, Dpagt1, Dync1h1, Dyrk1a, Ebf3, Eif2s3, Elp4, Eral1, Erf, Esr1, Esr2, Ezh2,
Fancd2, Fancl, Fas, Fat4, Fbln1, Fbn1, Fbn2, Fgf8, Fgfr1, Fgfr3, Fkbp4, Fmr1, Foxa2, Foxred1, Fras1, Frmpd4, Fshr, Gata4, Gch1, Gfer, Gh1, Glb1, Gli2, Gnas, Gnrh1,
Gnrhr, Gpn2, Gpx4, Greb1l, Grin2b, H6pd, Hars2, Hcfc1, Hdac2, Hdac8, Hhat, Hibch, Hnrnpk, Hoxd13, Hrob, Hs6st1, Hsd11b1, Hsd17b4, Hsd3b2, Hsf1, Htr4, Htra2, Igf1, Igf1r, Igfals,
Igfbp3, Il17rd, Il1rapl1, Il6st, Insl3, Insr, Iqgap1, Kansl1, Kat6a, Kat6b, Kat7, Kdm5a, Kif11, Kif4a, Kiss1r, Klb, Kmt2a, Kmt2d, Kras, Lars2, Las1l, Lepr, Lgr4, Lhb, Lins1,
Lmna, Lrp2, Ltbp3, Map2k2, Map3k7, Masp1, Mcm9, Mecp2, Med13l, Mefv, Megf8, Mettl23, Mfsd2a, Mks1, Mrpl49, Mrps22, Msx1, Naa15, Naa30, Nf1, Nfkbia, Ngf, Nhlh2, Nipbl, Nlgn3,
Nono, Nos2, Nr0b1, Nr2f2, Nr3c1, Nrxn1, Nsd1, Nsd2, Nup107, Nup188, Ocrl, Orc1, Otoa, Otx2, Pax3, Pax6, Pclo, Pde8b, Pex5, Phf6, Phip, Pik3ca, Pkd1, Plekhg2, Plod1,
Pmm2, Pnpla6, Pold1, Pole, Polg, Polr3b, Pou6f2, Pparg, Ppm1d, Ppp1cb, Ppp1r21, Ppp2r3c, Ppp2r5d, Prkar1a, Prl, Prokr2, Psmc3ip, Ptch1, Ptchd1, Pten, Ptgs2, Ptpn11, Puf60, Rab3gap1, Rac1,
Rbbp5, Rela, Ren, Rft1, Rps6ka3, Rspo1, Ryr1, Samd9, Scn2a, Sema3f, Setd5, Sh3bp2, Sin3a, Slc26a2, Slc35a2, Slc5a2, Smad4, Smarca2, Smarca4, Smchd1, Sod1, Sod2, Sohlh1, Sos1, Sox10,
Sox11, Sox8, Sox9, Spidr, Sptan1, Sra1, Srcap, Sry, Stag2, Star, Stat1, Sts, Stxbp1, Syne1, Syne2, Szt2, Tac3, Tacr3, Taf1, Taf6, Tafazzin, Tanc2, Tcf12, Tcf4, Thoc6,
Tmco1, Trip12, Tspyl1, Twnk, Tyro3, Ube2a, Usp9x, Vars2, Vdr, Wdr11, Wdr44, Wdr81, Wfdc17, Wnt4, Zbtb20, Zc4h2, Zfpm2, Znrf3, Zswim7

Disease: disorder of sexual development
A gonadal disease that is characterized by atypical development of chromosomal, gonadal, or anatomic sex.
Identifier: DOID:1923
Synonyms: ambiguous genitalia; disorder of sexual differentiation; Disorders of Sex Development; disorders of sexual development; genital ambiguities; Genital Ambiguity
Parent terms: is a gonadal disease; is a Urogenital Abnormalities
Child terms with annotated genes: Mullerian aplasia and hyperandrogenism (1); methemoglobinemia and ambiguous genitalia (1); cryptorchidism (184); hyperandrogenism (7); gynecomastia (24); gonadal dysgenesis (64); pseudohermaphroditism (8); androgen insensitivity syndrome (4); Adrenogenital Syndrome (24); Campomelic Dysplasia with Autosomal Sex Reversal (1); Sex Chromosome Disorders of Sex Development (41); 46, XY Disorders of Sex Development (58); 46, XX Disorders of Sex Development (41); Ovotesticular Disorders of Sex Development (1); Microcephaly, Facial Dysmorphism, Renal Agenesis, and Ambiguous Genitalia Syndrome (1)
